Disease: benign recurrent intrahepatic cholestasis type 2
Species: Homo sapiens
Database: GenCC gene-disease validity submissions
Identifier: MONDO:0011559

Genes (1):
- ABCB11 (ATP binding cassette subfamily B member 11): strong (autosomal recessive, Labcorp Genetics (formerly Invitae)) PMID:9806540 PMID:11172067
